Organism: Saccharomyces cerevisiae S288C
Source: Alliance of Genome Resources disease annotations
Evidence codes: IEA electronic annotation

Associated genes (8):
- SCH9 (serine/threonine protein kinase SCH9): implicated via orthology, IEA based on Akt1 (Rno)
- TOR2 (phosphatidylinositol kinase-related protein kinase TOR2): implicated via orthology, IEA based on Mtor (Rno)
- ALG9 (dolichyl-P-Man:Man(6)GlcNAc(2)-PP-dolichol alpha-1,2-mannosyltransferase): implicated via orthology, IEA based on ALG9 (Hsa)
- AQY1 (Aqy1p): marker via orthology, IEA based on Aqp1 (Rno)
- YLL053C (uncharacterized protein): marker via orthology, IEA based on Aqp1 (Rno)
- MIH1 (putative tyrosine protein phosphatase MIH1): marker via orthology, IEA based on CDC25A (Hsa), Cdc25a (Rno) | implicated via orthology, IEA based on Cdc25a (Rno)
- TOR1 (phosphatidylinositol kinase-related protein kinase TOR1): implicated via orthology, IEA based on Mtor (Rno)
- BOR1 (Bor1p): marker via orthology, IEA based on Slc4a2 (Rno)

Disease: autosomal recessive polycystic kidney disease
A polycystic kidney disease characterized by the presence of multiple cysts located in the kidney resulting from ciliopathy that disrupts the function of primary cilium, inherited in an autosomal recessive fashion.
Identifier: DOID:0110861
Synonyms: AR-PKD; ARPKD; autosomal recessive polycystic kidney; polycystic kidney disease, infantile, type I
Parent terms: is a autosomal recessive disease; is a polycystic kidney disease
